chorismate mutase activity
Candidozyma auris, Gene Ontology annotations

Catalysis of the reaction: chorismate = prephenate.

Identifier: GO:0004106
Parent terms: is a intramolecular transferase activity
Aspect: molecular function
Evidence codes: IEA electronic annotation

Genes annotated directly (2):
- CJI97_003913: enables, IEA
- B9J08_002368: enables, IEA
